# periventricular stratum of JcPV

Organism: Mus musculus (genes given as human orthologs)
Source: Harmonizome dataset Allen Brain Atlas Adult Mouse Brain Tissue Gene Expression Profiles
Set type: tissue
Association: gene-tissue associations by differential expression of gene across tissues
Measurement: gene expression by in situ hybridization

High expression (749):
GMNC, TMIGD1, TAAR5, PADI4, OR2B11, GNRHR, HSD17B6, ARHGAP19, AGXT2, USH2A, IKZF4, ANKRD44, PDCD1LG2, ODAD2, ZBBX, UBAP2, ALDOC, ADGRV1, RWDD3, ATE1, ZNF780A, ANG, ZFYVE16, ITGA2B, FOXJ1,
SPMAP1, CDHR4, RFX7, DRC1, POLE, KIF27, ODAD3, TMEM39B, PHLPP2, DNAH6, TUBGCP3, AGTRAP, OSBPL1A, LRATD2, VPS18, SPIN4, GYS2, TM4SF1, SMAP2, DRC3, VAMP2, GABPB2, GRIN2D, ALG14, CLNK,
TBCD, TEKT4, TMEM216, B3GNT1, CREBZF, CHCHD1, MAPK8IP3, CDKN3, ZNF879, CSTF2, NTN3, PKD2L2, TNFSF13, MORC3, CFAP141, SQLE, AS3MT, CFAP100, IL4I1, SPAG8, TK1, SPP2, STK3, CD69, PIERCE1,
FSIP1, FLYWCH1, GPKOW, PLEKHB2, DEF8, PDIA2, GSPT2, VWA3A, NPAS1, CCDC78, EEF2KMT, RASSF1, TAF4B, NIPAL3, LEFTY2, PPM1A, ARMC3, VAMP4, PAWR, PDXK, ZNF286A, HARBI1, ARRDC3, FARSB, TBKBP1,
DGKQ, CA3, DGAT1, PNLIPRP1, PRDX6, DNAI3, HMCN1, RPL27A, POC1B, CEP128, COMTD1, FAM120B, SEPTIN3, FEZ2, SLC25A18, CD83, ZNF773, PPP1R3D, RLN3, HAAO, ADAMTS3, ADH4, DKK2, MKRN1, MCOLN1,
NKAIN3, C1D, HCRTR2, ADAMTS16, TPPP3, MRPL4, NHLRC3, CYSLTR2, OR1J1, DNAH5, ACTL6A, NFYA, ACTL7B, SMCO1, CYC1, SEMA6C, RHBDL2, BMPR1B, DNAJC27, C20orf96, ACTR1B, PREPL, PAX3, IDUA, KIFC2,
KCNK15, CCDC174, SNAPIN, ZNF91, UBE2J1, HVCN1, SLC15A4, CAPN7, NSUN4, UGDH, CYTH2, FXYD3, PSMB11, CPD, CTNNA3, SRP72, RIIAD1, SLC51B, NMRAL1, SMARCA5, RD3, CMA1, CRB2, MSL3, COLEC10,
LIMK1, RAG2, RBIS, OR2AG1, DNAJC17, ARFGAP2, PRKX, PCDHGB6, DDX3X, KLRD1, CASKIN1, GKN1, NAALADL2, PPP2R3A, GON4L, ICE2, SETDB2, PDIA4, ZNF467, COLGALT1, VAX2, CRELD1, DDX50, GABBR1, KRT36,
CGA, CR1L, KRT12, FAM227B, DOP1B, PPT2, ARHGAP30, PRDM2, IP6K1, DRC9, CHEK2, RPGR, COL11A2, YARS2, SUCO, WDR77, SUCLG2, DUSP11, SPACA9, MED11, CAPN13, AMTN, TMEM126A, PCNX3, CCSER1,
GALNT7, SYK, FRMD4A, C11orf65, FADS1, ASL, DCTN1, VAPB, COL4A2, JADE3, EMP1, RSPH4A, NAP1L3, PTCHD1, CFAP52, CKAP2, OPALIN, BPNT2, TRIM10, RTL8B, GGNBP2, ZNF169, CDC23, OR6N1, RPL15,
CRELD2, HSPA5, DPY19L2, CHRNA3, SNTB1, AP3M1, USP19, FAM229B, OR11H6, CIB2, CYSLTR1, COL15A1, UCN, PLAAT1, NUDT11, KRT32, NRIP2, ACMSD, TRIM8, SEC24D, RIMOC1, PCED1B, ERI1, LTAP1, NME5,
AGRN, DCAF11, RBPMS2, TRAF3IP2, SLC22A23, TTLL6, FAM149A, PRODH2, ASAH1, TEX35, AGGF1, TSPAN6, FHAD1, TRIP11, ARHGEF15, FEM1B, CCER1, JPT2, GZMK, PITHD1, EXOSC10, CCDC60, DYNLT5, BABAM1, GALNT6,
KLHL41, PIGB, MSX1, AGO3, HDAC11, ANTXR2, C22orf23, ARPC1B, LUC7L2, MROH6, SF3A3, NEXN, GJB3, GBP7, H2AC15, KCNK7, ARMCX1, DOK2, TCEAL6, SPATA18, DPYSL2, PLOD1, LRR1, UNC80, GPRC5C,
CFAP20DC, PARPBP, RPL13, VPS52, MYNN, MIA, MTRFR, ANKRD52, RFX6, MAGEE1, ANKUB1, NUB1, ZNF606, SPRYD7, COPS7A, TM7SF3, LTBP3, OR52B4, ZNF354B, C8orf82, TH, ASPA, PAIP2, CNTRL, TM4SF20,
PISD, KIZ, GPR35, UGT2A2, PRR18, LPAR5, IPO4, MUSK, C14orf93, LAMP3, LSM10, ETV4, DDX47, SGPL1, ZWINT, LYPD4, IDE, MYCBP2, DKK4, IFITM3, KLF2, NUP133, SYN3, NDUFA9, PCDHGB7,
ENKUR, STX7, EBPL, GDPD3, PSTPIP2, AP3B1, EIF3I, THAP4, TMTC4, CAPN6, PDAP1, TINAGL1, MORN5, RDX, TM2D3, EFCC1, CRAT, DALRD3, RDH10, EXOC3L4, CHRDL1, EVA1B, NUDT2, MTNAP1, NIPAL2,
RAB9A, CDH18, MDM4, TOM1L1, TEX47, ALDH4A1, RAB11A, ANKS3, ZFP57, NEURL3, SCAF11, FBXO25, SIN3B, MBOAT7, VN1R4, MINAR2, VWA8, HTR2C, WWP2, RAB34, SERINC4, SLC5A9, KLK12, NUPR2, PLA2G4E,
TMED6, BMP4, CACNA2D2, ASCC1, KIF24, DYNC2I1, TULP3, MAU2, FANCD2OS, SMG6, ATP13A1, SSPOP, TESMIN, ZBTB2, ACSM4, WDR26, ZNF592, NHLH2, TMEM61, GALNTL5, RTKN, HSPBP1, ZNF558, HINT3, RAD23B,
BLOC1S2, HEXD, ATP6V0E2, KRIT1, PSMB4, OLIG1, HSPH1, ZNF605, PDE6C, ZNF692, WIPF2, AMN1, NANOG, FAM234B, IQCB1, CDADC1, BIRC2, GOT1L1, MARCHF3, PPM1N, MRPS31, ATL3, SRI, DPAGT1, EXOSC5,
CFAP97, RABL2A, TMEM41B, YWHAG, SLCO2A1, NAP1L5, THOC5, SPDEF, MRPL13, DMRTB1, NR2C2, SKP2, MUM1, RCSD1, GPR179, CFAP43, DNAJC4, USP40, MICU2, GP1BB, ZSCAN26, MMP20, STAU2, SPINDOC, NDUFS6,
VWA5B2, RPL6, KRT71, HEATR1, RNF145, LAMP2, SNRPA1, LRRCC1, NEU4, KDM4D, USF3, CTBP1, C4orf17, OR5AR1, SMYD3, C2orf81, ZBTB11, OMD, TSR2, ELP2, ITGAM, AIDA, IFIT1, CDHR2, DDX24,
BIRC7, B3GAT3, PCDHA3, DCSTAMP, SNX30, TSHZ2, CERT1, CHORDC1, TMX4, BLOC1S5, HDAC3, DRC2, MDH1B, MRRF, PUS3, RGS5, EAF2, OR10Q1, RAD1, PHLPP1, CTPS1, MAP1S, KISS1, ROPN1L, SNAPC1,
H2BC7, BDH2, DRG2, GPC5, CR2, GPM6A, ANKRD23, RUNX2, ERCC8, VKORC1L1, SLC35F2, MASTL, CARF, GATA2, TOR1AIP2, SYT4, FXR2, ZMYM2, MRFAP1, NIF3L1, NTAQ1, CSNK1G3, GIPC2, SCAND1, LOC100130301,
DDX42, NMU, GRIK4, VDR, MYCBP, XKR8, RASSF10, ZSWIM5, SPPL2C, NFATC3, SLC29A3, NOX3, RAB31, STARD10, TCEANC, IFT46, RXFP2, BCL10, DNAI7, LRRC24, DPEP2, SNX5, ZAN, SH3GL3, CCND1,
CEP43, GREM2, TMPO, LRAT, TRIM6-TRIM34, ABCC5, MIX23, TTC34, TICRR, FAU, TNNT2, STOML3, AKAP14, CDK5, VRK1, SYNJ1, GIMAP1-GIMAP5, ADCY7, AXIN2, SHCBP1, TAFA5, TMEM160, LOC730159, ERBB3, PGPEP1L,
NADK2, AHCTF1, MTX2, UBE2W, IFT122, PLD5, TTC7A, LOC81691, SRD5A3, NPR1, SCP2D1, ARRB1, CHAT, ATP13A5, AGO1, SRFBP1, SPAG6, OGFOD2, AGMO, FERMT2, PKP1, MTPAP, MMACHC, AXDND1, SNRPD1,
PCYT2, COL6A6, NKTR, PPIL6, OR9A2, PLXDC2, GMPS, DECR2, LRRC18, SPATA31F1, RNF152, HDAC6, C18orf54, GTSE1, SLC25A21, LRFN5, SPEF1, ZBTB7B, RCHY1, AKAP8, BAP1, NOVA1, CEP112, SS18, MTHFD1,
MRM3, IQUB, CIDEC, ARID3B, MKI67, ZPLD1, ZBTB10, IGHMBP2, ERCC5, GPALPP1, NDRG4, NECTIN2, USP31, EIF3G, MVK, KLHL18, PPARD, DYDC2, PPIL1, CNDP1, GRK2, VASH1, MRPL18, CD109, MAP2K3,
RAB3A, ONECUT1, NLRC5, SLC26A1, STRA8, FASN, SLC25A11, IVD, UPK3B, SIRPB1, CWC25, ZSWIM8, ATP5MC3, SERTAD3, NT5C, FAM8A1, SLC39A9, PCDHGB4, MR1, ETNK1, FREM2, GPR171, MED1, OPRL1, IK,
UBA1, MAST2, KRT4, AGL, PPTC7, PATZ1, FCN1, ARID4B, MEIG1, ATP6V1G2, DNAH12, STOX2, ADSS1, EIF5, NBAS, FAM20B, LYRM2, LTN1, GSK3B, TTLL9, KPNA1, FAM161B, ATP6V1C1, PKIA

Low expression (694):
PSMD10 ELOVL3 ZSCAN10 PRP4K SF3B3 ITIH1 SPTLC3 PLA2G4D GGT6 MYL1 PFN4 SOFU1 DPP7 PCDHGC5 TRH CPLX4 MALSU1 MYO5C CCDC42 SPATA19 CLIP1 ROR2 MRC2 SH3BGRL OVOS2P
B4GALT2 IL17RD ITIH4 WDR76 METTL14 THAP7 STX19 LRRC58 S100A14 HSPB2 STARD6 TMEM88 CEP162 TAC1 SENP1 AUNIP STK26 GCGR POF1B CNKSR2 PHF3 C8orf33 TBCK GPR34 TPK1
SF3B5 QPCT PARP14 RAPGEF3 DHX29 FAIM PSCA BRS3 U2SURP MANBAL REM2 DDN ADRA2A ITGAL TAS2R13 CXCR3 PCDH8 MFAP1 GATB TBX4 HOXB5 SLC16A12 RMND5B ITIH2 HYAL3
ACE2 CYP3A7 GEMIN8 ST6GALNAC6 PROCR NXNL2 C5orf47 LIPI LCN12 PPP1R14B SNTA1 XKR7 LEFTY1 PRSS22 ACTRT2 LUM SFTPA1 SOX30 TSPAN31 CAV2 SCMH1 C16orf86 IFNGR2 RUNDC1 SLK
MTPN MRPL38 SYNRG CDKL3 MEGF10 MTHFD1L GATA4 ZNF770 UCK2 DVL2 GGH SLC25A45 MAP3K1 NOL8 ITK KLC3 ESRP1 TRIM54 CYP4A11 SUGCT ANKRD40 STRA6 EIF2AK1 ZC3HC1 HTR3B
TAOK3 ANO9 SETD7 POLR3GL LMCD1 IPMK HPSE KRT23 STX2 GABRA5 TMEM150B POM121L2 VSX1 XYLB TIMD4 NIPA2 TAP1 SPEM1 YOD1 CORO1A MIDN BRMS1 SSMEM1 GINS3 TUSC2
TRIML1 MUTYH SPMIP5 MAN2A2 RCC1L CCL20 FOXR1 CCPG1 TIPE2 KCNV1 RPL37 ALPL OCSTAMP SLC26A9 MLEC THRSP NSD1 PRRG4 DIPK2A STARD8 DCUN1D3 ULK4 ARHGEF18 ABCA8 MYH4
DOCK5 NIFK GAPDHS SNX7 FOSL2 SLC26A4 CALU PEBP4 USH1C BORCS8 TBR1 ANGPTL2 LRRC26 THG1L TBX15 TNNT3 CCL22 USP13 UBA7 CCT6B FBXL8 EDARADD UHRF2 MARK2 MTMR9
CASP3 GIT1 FABP4 LYG1 RBM28 RAI2 FETUB POLR2G TGM1 NCOA2 CD4 NPL SACK1C NLRX1 LY86 MIEN1 TM9SF2 GJA3 IFNG IER5 PLEKHO2 TMEM234 KPLCE CLEC6A ACAP1
VSIG1 BAIAP2L1 VGLL2 GUCA1B ZNF148 THYN1 S1PR4 MBTD1 DMP1 RAB40B EGLN2 RDH14 PPP3R1 PTK2B XKR4 IL10RA GYPC SCGB1A1 CYP2U1 DNAAF6 PDE6H HOXD3 NABP2 LXN OTUB2
KIF16B KANSL1L TCAF2 GALNT18 BDKRB2 CCL21 ZC3H18 IFNA4 FTSJ1 POP5 SAXO4 HEPH WWC1 SYCN GTF3C4 BABAM2 UBE2B TMA16 CIP2A PALS2 ACSS3 PSPN MEF2D BICDL2 DIRAS2
ANKLE1 PHF21A PFDN1 SP6 HENMT1 CD28 AUTS2 CACNA1S GPN2 SH2D6 ATP5MC1 NME1 RBPJL CFAP298 DDX46 COL23A1 MGAT4B TAF1C CST9L KIF11 ACER1 TRIM27 HCFC1R1 DSE CD226
DMRT2 FKBP14 DIO3 OTULINL PKP2 ENPEP C19orf25 RNF126 H2BC10 BRD2 SERPINE1 FOXR2 MARCHF10 SSC4D SPATA13 SCP2 ACKR4 KLHL38 RPH3AL FBXL20 CLVS2 SLC7A6 URB2 SUSD1 RBM46
ATF6 DHX40 FAF1 SHBG VPS16 RBM26 ZP1 USP46 CRY1 UBE2D2 PLXND1 CDKN2AIP CFD LPIN3 CCL13 NUTF2 ADRB2 CNDP2 LIN54 LARS2 TXK AMFR SELENBP1 SDF2L1 C1orf35
INSM2 TGM5 GMPR2 GTF2F2 BUD23 KCNQ4 MAJIN LOC646862 RADX ZNF613 NANP MARS1 VPS53 TMCC3 INSM1 THUMPD1 XDH DPP3 SPON2 CIZ1 NEUROD2 MCEE BCAS2 IAPP NDUFA2
BAX ADAD2 ACSM3 TMEM143 SELENOK ZNF672 ZNF469 TMEM132D ANXA10 STK38L LUC7L DAXX SLC7A8 NMI PCDHAC1 OR5I1 FGF8 CD40LG SNRPB2 PI16 NHEJ1 PCDHB15 KRT24 ECM1 PLSCR1
ARHGEF17 PHF5A OTOL1 PRSS36 SLC12A8 SERPINA6 NAPA TSTD1 ARPP19 IGF2BP3 GSTM5 LSM4 OLFM1 C12orf56 MECOM CCR7 PKD2 FLJ22184 METTL23 SIGLEC10 MTA2 CCDC80 ZNF48 KNG1 LGR4
TRPC6 ZC3H12B TAL2 YJU2B AMDHD2 PLA2G5 RAPGEF6 SLC39A4 CENPL SP2 SERINC2 AKAP3 SMIM3 NANOS2 TERT SMCR8 ADGRA2 GARIN2 C9orf152 CZIB SORBS2 ITGB3BP FAM162B MFSD8 ROCK1
PROZ TMT1B GDI2 TREH BTBD3 RAB17 HOGA1 ARID3A TMEM140 CHST6 GPT RSL24D1 NFATC4 VNN1 TIAM2 HTR5A NOL11 USP15 LARP4B NMRK1 INO80C INTS6L KHDRBS1 SLC36A3 MST1R
ABCD2 POFUT1 ZNF322 HMGCL HERPUD2 HDAC9 FGF9 CSRP2 PRKAG3 SLC35B4 TBPL1 RASSF7 MUCL3 PCK2 CELA2A C11orf24 TMCO4 ETV1 G0S2 PWP1 THOP1 FNDC3B TDRD3 BOK ZNF839
FKRP ABCA6 DSCC1 CHD4 TSPO MTHFS SLC25A16 PRKCG GTF2H1 RBM44 BICDL1 GRAP2 RNF213 ADA GLP2R TMEM218 DLGAP4 GCM1 DPT MGST2 RBM20 ZNF8 C8orf74 CA5B MAPKAPK3
SUGP2 ATG9A OC90 TMEM71 FGD4 ASH1L TRIM47 SOST BATF2 OR14J1 FRG1 CDC42BPA EZR SCAMP5 VASN COQ10B TTC13 RTL3 ATP6AP1 SLC2A12 YBX1 POLR3C BCL6B COL14A1 DEF6
RAB38 FURIN OAS1 MAB21L4 TXNDC9 CEP152 EPC2 SLC35G1 CETN1 BRI3 ZNF775 FAM107A AMBRA1 MTMR2 CBY2 STKLD1 LCN10 NAA10 ZNF267 C19orf53 CPSF3 WDR62 CCDC12 OTOP1 VMP1
MYL2 MCRS1 PGBDF MRPL55 SON ABCB6 TLR5 SORCS2 FAP CCDC106 PHYHIP AFM FDXR MOAP1 POU2AF2 CFAP44 SP7 OR51E1 PGBD5 RAB3GAP2 FOXK1 INPP5B SLC4A10 OSBPL10 TOR1A
ADAT1 NUDT9 SERINC3 ZCCHC8 THBS1 CASS4 TWF1 TNKS PTPRR ANGPT4 ITGA7 ROMO1 FAM219B EVC2 RAB39A ACTR2 CWC27 JARID2 DMRT3 FCMR TAS2R4 GBGT1 ZDHHC13 PEAK1 SPC24
CLPSL2 RRAGA RUNX1T1 LOC728763 PPFIA2 TNNI3K CPA2 PLAG1 PTPMT1 CHRAC1 CLDN4 OAS3 REEP6 CERS6 PROX2 GNG13 PEX10 XPNPEP1 UBR7 DCBLD1 UROS GSDMA PSMD2 FST AMDHD1
RECQL C2CD3 SLC25A22 TMEM60 MUC13 MALT1 AKAP6 GIP CYP4A22 TAF5L DCAF15 CD70 BCL2L12 MS4A5 BRPF1 POC5 TENM4 LOXL3 ETV5 PHF2 ZNF35 PPP1R9B DNAJC18 LYAR GPR137C
FBP1 VPS37B CAND1 STUB1 TP53I11 RNF139 SNX18 VCPKMT TLE4 AP4S1 PSMB7 IL23A DLGAP1 LVRN TRPM8 PI15 RAMP3 MED13L AK3
